Organism: Homo sapiens
Source: GeneSigDB
Tissue: Immune
Study organism: Human
Platform: N/A
Source paper: PMID 20460173, ImmPortChemokineReceptors1

Genes (52):
- ACKR1 (atypical chemokine receptor 1 (Duffy blood group))
- ACKR2 (atypical chemokine receptor 2)
- ACKR3 (atypical chemokine receptor 3)
- ACKR4 (atypical chemokine receptor 4)
- C5AR1 (complement C5a receptor 1)
- C5AR2 (complement C5a receptor 2)
- CCR1 (C-C motif chemokine receptor 1)
- CCR10 (C-C motif chemokine receptor 10)
- CCR3 (C-C motif chemokine receptor 3)
- CCR4 (C-C motif chemokine receptor 4)
- CCR5 (C-C motif chemokine receptor 5)
- CCR6 (C-C motif chemokine receptor 6)
- CCR7 (C-C motif chemokine receptor 7)
- CCR8 (C-C motif chemokine receptor 8)
- CCR9 (C-C motif chemokine receptor 9)
- CCRL2 (C-C motif chemokine receptor like 2)
- CMKLR1 (chemerin chemokine-like receptor 1)
- CX3CR1 (C-X3-C motif chemokine receptor 1)
- CXCR1 (C-X-C motif chemokine receptor 1)
- CXCR2 (C-X-C motif chemokine receptor 2)
- CXCR3 (C-X-C motif chemokine receptor 3)
- CXCR4 (C-X-C motif chemokine receptor 4)
- CXCR5 (C-X-C motif chemokine receptor 5)
- CXCR6 (C-X-C motif chemokine receptor 6)
- CYSLTR1 (cysteinyl leukotriene receptor 1)
- CYSLTR2 (cysteinyl leukotriene receptor 2)
- EDNRA (endothelin receptor type A)
- EDNRB (endothelin receptor type B)
- FPR1 (formyl peptide receptor 1)
- FPR2 (formyl peptide receptor 2)
- GPR17 (G protein-coupled receptor 17)
- GPR32 (G protein-coupled receptor 32)
- GPR33 (G protein-coupled receptor 33)
- LTB4R (leukotriene B4 receptor)
- LTB4R2 (leukotriene B4 receptor 2)
- PLAUR (plasminogen activator, urokinase receptor)
- PLXNA1 (plexin A1)
- PLXNA2 (plexin A2)
- PLXNA3 (plexin A3)
- PLXNA4 (plexin A4)
- PLXNB1 (plexin B1)
- PLXNB2 (plexin B2)
- PLXNB3 (plexin B3)
- PLXNC1 (plexin C1)
- PLXND1 (plexin D1)
- PTAFR (platelet activating factor receptor)
- PTGDR2 (prostaglandin D2 receptor 2)
- ROBO1 (roundabout guidance receptor 1)
- ROBO2 (roundabout guidance receptor 2)
- ROBO3 (roundabout guidance receptor 3)
- RXFP3 (relaxin family peptide receptor 3)
- XCR1 (X-C motif chemokine receptor 1)

Signature: Immune_Kong10_53genes_ImmPort_ChemokineReceptors
ImmPort genelist of cytokine receptors: Chemokine Receptors 40504
